# SJ988497

Organism: Homo sapiens
Source: Probes & Drugs

Targets (5):
- JAK3 (Janus kinase 3): binding agent; biochemical pActivity 8.85
- JAK2 (Janus kinase 2): binding agent; biochemical pActivity 9.47
- TYK2 (tyrosine kinase 2): binding agent; biochemical pActivity 9.27
- JAK1 (Janus kinase 1): binding agent; biochemical pActivity 8.03
- CRBN (cereblon): cellular pActivity 9.7
